microRNA set: THSD7A
Species: Homo sapiens
Database: miEAA, miRTarBase mature

microRNAs (23):
- hsa-miR-532-5p
- hsa-miR-5581-5p
- hsa-miR-223-5p
- hsa-miR-3074-5p
- hsa-miR-7152-5p
- hsa-miR-448
- hsa-miR-5011-5p
- hsa-miR-3617-5p
- hsa-miR-3692-3p
- hsa-miR-586
- hsa-miR-153-5p
- hsa-miR-574-5p
- hsa-miR-4297
- hsa-miR-1277-5p
- hsa-miR-3119
- hsa-miR-5195-3p
- hsa-miR-190a-3p
- hsa-miR-584-3p
- hsa-miR-210-3p
- hsa-miR-145-5p
- hsa-miR-3158-3p
- hsa-miR-6867-5p
- hsa-miR-641
